microRNA set: GO0030856 regulation of epithelial cell differentiation
Species: Mus musculus
Database: miEAA, miRWalk GO mature

microRNAs (8):
mmu-miR-200a-3p, mmu-miR-26a-5p, mmu-miR-297a-5p, mmu-miR-30e-5p, mmu-miR-324-3p, mmu-miR-425-5p, mmu-miR-466h-5p, mmu-miR-9-5p
